# NCIH441_LUNG

Organism: Homo sapiens
Source: Harmonizome dataset CCLE Cell Line Proteomics
Set type: cell line
Association: gene-cell line associations by differential expression of genes across cell lines
Measurement: protein expression by mass spectrometry

Lung Adenocarcinoma cell line (Cancer Cell Line Encyclopedia)

Genes (314):
NMRAL1 TM2D3 ASXL3 GSPT2 FBN1 VGLL1 CCDC50 CHD7 ACBD5 MARK3 CAAP1 WIPI1 COL4A1 CHST14 FSTL3 TMLHE MYEF2 CHAF1B YPEL5 PRAG1 CA5B MAML1 NR2C1 CPNE8 ARHGAP17
MTCL1 CCDC12 GINS4 TUBA3C TBC1D20 GLS CNTRL MTA3 TRMT6 ORC5 RNF114 TUBG2 DCAF10 PTPN7 NUP214 GIPC1 MICU2 PNPLA4 MB21D2 MRPS14 RBMS3 CT45A5 EFNA5 ALDH1L1 ISOC2
ARID2 CREG1 COG2 CDCA2 SCN11A HMGCS1 GNPDA2 TTC39B MRPL21 ANGEL2 ZNF335 FSD1L ANP32E NHLRC2 ZC3HAV1L CSRP2 WASHC3 POSTN YLPM1 MTMR14 SYNPO2 WASHC5 MECP2 GIGYF2 PPT2
UBAP2L RSPRY1 SRM PARP16 DEPDC1B PPP2R1B CPAP CROT CYBA MFN1 DNM2 TGIF1 ARL4C ESPL1 SMARCB1 ABCB7 ZC3HAV1 UAP1L1 DNM1 APBB1IP NOL11 DSTN DARS2 PSME1 UBA7
ANAPC16 TP53INP2 EZH1 HMCES CENPS ETFB MLF2 PLEKHF1 SLC7A2 YARS2 OCIAD1 NSUN5 HLA-A PRRC1 CEP290 RTN1 HP1BP3 KPTN HLA-B SH3BP5 TPM1 ARMH3 AP2S1 MBD3 SMIM7
DDX10 N4BP2 PSMA4 VIM HSPA13 HNRNPA0 B3GNT2 ERO1B DDOST DCTN1 SPRYD3 HSPA14 AK5 JDP2 ZCCHC3 ZNF654 SIRPA TIPIN PLPP1 SCAF11 GPX7 DTYMK FKBP9 HMGXB4 TRPC1
USO1 MRPL4 ATP5MK PPM1H CDC27 RNF6 CNTROB PEX14 TXNDC9 HIP1 EPB41L3 TGS1 RNASEH2B WDR36 SET POLR1E NOTCH2 POGLUT2 MTFR1L USP38 DNAJC14 STAT1 MCUR1 TMEM97 PRADC1
PRPF6 DCAF6 AGA LSM3 GGA2 ACSM3 CCT4 SLC25A6 PXDN SAP30 SLC50A1 CDCA8 CCDC43 HSBP1 PICK1 HMGB2 PCYOX1 OSTC FGFBP1 MAGED2 ARHGAP15 RAB4B NOP2 ZFP64 STX17
HTATSF1 SLC25A5 XPOT TBPL1 MED6 SAMD1 ADIPOR1 CSRP3 TAF3 SPNS1 PYROXD2 COL5A2 CCNK UGT1A10 SARS2 LAMA5 SIGMAR1 MRPL11 PEX2 KNSTRN SQSTM1 PPIA HSPA12A PADI2 PBX2P1
IP6K1 YES1 ACBD6 MCM6 ABHD11 MBOAT1 POLE2 MYL6B TSLIG3A LRRC47 TPRG1L MEF2D STAT5A CHMP2A LARP6 GGA3 SYNRG ABHD12 PDHA1 PTPRC GTF3A NDUFA6 LARP1B PIK3R1 CNNM2
CCDC77 ANKRD22 KIF15 MAK16 P4HA1 PDLIM4 RAB20 STRN3 TMEM131 GAB1 SMARCA5 ZFHX3 ZFR MRPL47 RILP STAM SAP30BP DPCD FBXO5 PANK1 CAV1 CUX1 STK11 TMEM219 RNF2
SLC25A22 SACK1F AK4 NOP53 ILKAP PKM TCEA3 USP22 SATB2 ZFAND2B SNRPD3 MSL1 NARS1 RABGAP1 DYSF MYC GTF2A2 CTHRC1 DENND4A GLMN LRATD1 ALG5 YWHAG HSPB1 CTNND2
C15orf40 B2M CYCS SH3BP2 ETFA DUT SLC18A1 PROX1 RRP36 KITLG GM2A DENND11 PREP TMX2

Link: https://depmap.org/portal/cell_line/NCIH441_LUNG
